Tim8-tim13 complexes (TIM813)
Drosophila melanogaster, FlyBase gene groups

Identifier: FBgg0002014
Parent terms: subgroup of Mitochondrial protein transport system (MPT)
Child terms with annotated genes: Tim8-tim13 complex - tim13 variant (testis) (TIM813-T) (2); Tim8-tim13 complex - cg34132 variant (TIM813-U) (2)

Tim8-tim13 complex - tim13 variant (testis) (TIM813-T) (2):
Tim13 Tim8

Tim8-tim13 complex - cg34132 variant (TIM813-U) (2):
CG34132, Tim8
